Organism: Mus musculus
Source: Alliance of Genome Resources disease annotations
Evidence codes: IEA electronic annotation

Associated genes (1):
- Pcsk1: implicated via orthology, IEA based on PCSK1 (Hsa)

Disease: proprotein convertase 1/3 deficiency
A syndrome characterized by severe childhood obesity, hypoadrenalism, hypogonadism, reactive hypoglycaemia, and elevated circulating levels of certain prohormones that has material basis in homozygous or compound heterozygous mutation in the PCSK1 gene on chromosome 5q15.
Identifier: DOID:0111698
Synonyms: obesity and endocrinopathy due to impaired processing of prohormones; obesity due to prohormone convertase I deficiency; obesity with impaired prohormone processing; PCI deficiency; PCSK1-RELATED CONDITION
Parent terms: is a autosomal dominant disease; is a autosomal recessive disease; is a syndrome; is a endocrine system disease; is a obesity
